Linoleic acid (LA) metabolism
Rattus norvegicus, Reactome, Enrichment Map gene sets

Identifier: 10186125
Note: members projected from human orthologs

Genes (8):
Abcd1, Acsl1, Elovl1, Elovl2, Elovl3, Elovl5, Fads1, Fads2
